Organism: Homo sapiens
Source: DIANA-TarBase v9

Targets supported by qCLASH (1):
RPS16

microRNA: hsa-miR-937-5p
